hsa-miR-943
Homo sapiens, DIANA-TarBase v9

Targets supported by CLASH (1):
RAD1

Targets supported by PAR-CLIP (64):
ACTB AP1M1 CCDC110 CCNT1 CLK2 COL4A5 COX6B1 EIF5 ELAVL2 EXOSC8 FAT4 FLVCR1 FNDC3B FUS H4C14 H4C15 HMGXB4 HNRNPF HOXA13 ITGA11 KLHL28 LRP1B LRRC8D MARVELD2 MATR3
MCM5 MDN1 MT-CO3 MTCL1 MYO5C NCOA2 PAWR PCBP2 PCF11 PCYT1A PI4KA POLR1H PRC1 QNG1 RAP2C RBBP6 RDX RGS9 RPL35A RPL37A RRP12 RSRC2 SMIM13 SMIM33 SMU1
SOX4 SPPL3 SRRM2 TLE3 TNRC6C TXLNA UBE2G1 UPF3B WDR26 ZFAND6 ZFP36L1 ZKSCAN1 ZNF28 ZNF281
